Organism: Homo sapiens
Source: Harmonizome dataset HMDB Metabolites of Enzymes
Set type: metabolite
Association: protein-metabolite associations by manual literature curation
Measurement: association by literature curation

Genes (8):
- FDPS (farnesyl diphosphate synthase)
- GGPS1 (geranylgeranyl diphosphate synthase 1)
- IDI1 (isopentenyl-diphosphate delta isomerase 1)
- IDI2 (isopentenyl-diphosphate delta isomerase 2)
- MVD (mevalonate diphosphate decarboxylase)
- PDSS1 (decaprenyl diphosphate synthase subunit 1)
- PDSS2 (decaprenyl diphosphate synthase subunit 2)
- TRIT1 (tRNA isopentenyltransferase 1)

Gene list: Isopentenyl pyrophosphate
Link: http://www.hmdb.ca/metabolites/HMDB01347
